Organism: Homo sapiens
Source: GenCC gene-disease validity submissions

Genes (1):
- SERPINI1 (serpin family I member 1): strong (autosomal dominant, Ambry Genetics); strong (autosomal dominant, Labcorp Genetics (formerly Invitae)) PMID:12103288 PMID:18940798; strong (autosomal dominant, PanelApp Australia) PMID:12103288 PMID:25401298

Disease: familial encephalopathy with neuroserpin inclusion bodies
Identifier: MONDO:0011412
